Organism: Mus musculus
Source: miEAA, miRTarBase mature

microRNAs (1):
mmu-miR-3473c

microRNA set: Tmem238
